Organism: Rattus norvegicus
Source: Gene Ontology annotations
Aspect: biological process
Evidence codes: IEA electronic annotation; ISO sequence orthology

Genes annotated directly (5):
- Myh6 (myosin heavy chain 6): involved in, ISO
- Eng (endoglin): involved in, ISO
- Prox1 (prospero homeobox 1): involved in, IEA; ISO
- Nog (noggin): involved in, ISO
- Bmp10 (bone morphogenetic protein 10): involved in, IEA; ISO

Genes annotated directly: acts upstream of or within, ISO (4):
Asz1 Pitx2 Tnnt2 Wnt2

GO term: atrial cardiac muscle tissue morphogenesis
The process in which the anatomical structure of cardiac atrium muscle is generated and organized.
Identifier: GO:0055009
Synonyms: atrial heart muscle morphogenesis; atrial myocardium morphogenesis; cardiac atrium muscle morphogenesis
Parent terms: is a cardiac muscle tissue morphogenesis; part of cardiac atrium morphogenesis; part of atrial cardiac muscle tissue development
